aspartic endopeptidase activity, intramembrane cleaving
Arabidopsis thaliana, Gene Ontology annotations

Catalysis of the hydrolysis of nonterminal peptide bonds in a polypeptide chain, occurring within a membrane.

Identifier: GO:0042500
Parent terms: is a aspartic-type endopeptidase activity
Aspect: molecular function
Evidence codes: IBA biological aspect of ancestor; IEA electronic annotation

Genes annotated directly (2):
- PS1: enables, IEA
- PS2: enables, IEA

Genes annotated directly: enables, IEA; IBA (6):
- SPP
- SPPL1 (SIGNAL PEPTIDE PEPTIDASE-LIKE 1)
- SPPL2 (SIGNAL PEPTIDE PEPTIDASE-LIKE 2)
- SPPL3 (SIGNAL PEPTIDE PEPTIDASE-LIKE 3)
- SPPL4 (SIGNAL PEPTIDE PEPTIDASE-LIKE 4)
- SPPL5 (SIGNAL PEPTIDE PEPTIDASE-LIKE 5)
